Organism: Mus musculus
Source: MSigDB 2026.2.Mm, Mammalian Phenotype Ontology

Members (5):
- Anxa1 (annexin A1)
- Ltbp3 (latent transforming growth factor beta binding protein 3)
- Sh3pxd2b (SH3 and PX domains 2B)
- Dlx5 (distal-less homeobox 5)
- Pdgfra (platelet derived growth factor receptor, alpha polypeptide)

Gene set: MP_ECTOPIC_CRANIAL_BONE
the appearance of an extra bone structure at an atypical location in or near the cranium
Exact source: MP:0014166
